GO term: acetylglucosaminyltransferase activity
Species: Aspergillus nidulans FGSC A4
Database: Gene Ontology annotations
Description: Catalysis of the transfer of an N-acetylglucosaminyl residue from UDP-N-acetyl-glucosamine to a sugar.
Identifier: GO:0008375
Synonyms: GlcNAc transferase activity
Parent terms: is a UDP-glycosyltransferase activity; is a hexosyltransferase activity
Child terms with annotated genes: chitin synthase activity (8); phosphatidylinositol N-acetylglucosaminyltransferase activity (1); protein O-acetylglucosaminyltransferase activity (1)
Aspect: molecular function
Evidence codes: IBA biological aspect of ancestor

Genes annotated directly (3):
- ANIA_11141 (glucose N-acetyltransferase): enables, IBA
- ANIA_02015 (glycosyltransferase family 31 protein): enables, IBA
- ANIA_05663 (glycosyltransferase family 31 protein): enables, IBA

Further genes annotated to more specific terms (10):
ANIA_00265, ANIA_00636, ANIA_00799, ANIA_04367, chsA, chsB, chsC, chsD, csmA, csmB
